# WIN 64338 hydrochloride

Organism: Homo sapiens
Source: Probes & Drugs

Targets (10):
- KMT2A (lysine methyltransferase 2A): biochemical pActivity 5.5
- LEF: biochemical pActivity 4.9
- TP53 (tumor protein p53): biochemical pActivity 4.5
- CYP1A2 (cytochrome P450 family 1 subfamily A member 2): biochemical pActivity 4.5
- FFP: biochemical pActivity 5.55
- CYP3A4 (cytochrome P450 family 3 subfamily A member 4): biochemical pActivity 4.6
- MAPT (microtubule associated protein tau): biochemical pActivity 4.8
- MEN1 (menin 1): biochemical pActivity 5.5
- RORC (RAR related orphan receptor C): biochemical pActivity 4.5
- ALOX15 (arachidonate 15-lipoxygenase): biochemical pActivity 4.7
